Organism: Homo sapiens
Source: Gene Ontology annotations
Aspect: molecular function
Evidence codes: IPI physical interaction

Genes annotated directly (2):
- NLRP2: enables, IPI with PYCARD PMID:15030775
- PYCARD: enables, IPI with NLRP3 PMID:15030775; IPI with PYCARD PMID:15030775

GO term: Pyrin domain binding
Binding to a Pyrin (PAAD/DAPIN) domain, a protein-protein interaction domain that has the same fold as the Death domain.
Identifier: GO:0032090
Synonyms: DAPIN domain binding; PAAD domain binding
Parent terms: is a protein domain specific binding
